Organism: Mus musculus
Source: singleCellBase
Tissue: Placentas

Markers, PMID 33141023 (1):
Vegfc

Cell type: Pro-angiogenic lineages, Placentas
Papers: Single nuclei RNA-seq of Mouse placental labyrinth development
